GO term: choline metabolic process
Species: Sus scrofa
Database: Gene Ontology annotations
Description: The chemical reactions and pathways involving choline (2-hydroxyethyltrimethylammonium), an amino alcohol that occurs widely in living organisms as a constituent of certain types of phospholipids and in the neurotransmitter acetylcholine.
Identifier: GO:0019695
Synonyms: choline metabolism
Parent terms: is a metabolic process
Child terms with annotated genes: choline catabolic process (1)
Aspect: biological process
Evidence codes: IBA biological aspect of ancestor; IEA electronic annotation; ISS sequence or structural similarity

Genes annotated directly (3):
- DMGDH (dimethylglycine dehydrogenase): involved in, IEA
- ACHE (acetylcholinesterase): involved in, IBA
- ENPP6 (ectonucleotide pyrophosphatase/phosphodiesterase 6): involved in, ISS; IEA
